# PMC3248191__F7

Organism: Homo sapiens
Source: Harmonizome dataset PFOCR Pathway Figure Associations 2023
Set type: pathway

Network Modeling of MDM2 Inhibitor-Oxaliplatin Combination Reveals Biological Synergy in wt-p53 solid tumors (Pathway Figure Optical Character Recognition, )

Genes (10):
CXCL1 CXCL2 CXCL5 FABP5 FGF19 HMOX1 KRT18 MAP3K8 NFKBIZ TNFAIP2

Study: PMC3248191
Link: https://pfocr.wikipathways.org/figures/PMC3248191__F7.html
